# serine import into mitochondrion

Organism: Xenopus tropicalis
Source: Gene Ontology annotations
Aspect: biological process
Evidence codes: IBA biological aspect of ancestor

The process in which serine is transported from the cytosol into the mitochondrial matrix.

Genes annotated directly (3):
- sfxn3 (sideroflexin 3): involved in, IBA
- sfxn1 (sideroflexin 1): involved in, IBA
- sfxn2 (sideroflexin 2): involved in, IBA

Identifier: GO:0140300
Parent terms: is a amino acid transmembrane transport; is a serine transport; is a import into the mitochondrion; is a carboxylic acid transmembrane transport
